microRNA: mmu-miR-12201-3p
Species: Mus musculus
Database: DIANA-TarBase v9

Targets supported by HITS-CLIP (1):
Ncoa2
